MEF2A (myocyte enhancer factor 2A)
Homo sapiens, ChEA3 tissue library, heart

Content: genes co-expressed with the factor in samples of this tissue

Co-expressed genes (299):
SORBS2, SETDB2, ATE1, POPDC1, CTNNA3, ESRRG, ZNF704, SPHKAP, PLCXD3, EPM2AIP1, PPP2R5C, MITF, LNX2, PPP2R3A, DENND1B, PDLIM5, NLGN1, MPDZ, RNF144A, TMEM170B, QKI, RBM24, CORIN, FILIP1, PLN,
CFAP418, PJA2, ABHD18, SLC27A6, UBR1, SLK, CPNE3, SAMTOR, UBR3, CYP39A1, ITSN2, NEBL, ANK2, LPAR3, GPRIN3, CCDC141, KRABD2, LIN7A, LIN9, TMEM106B, PPP1CB, CHRM2, KLF12, C9orf72, KLHL24,
LANCL1, SLC25A40, AGL, FGF12, B3GALNT1, INPP4B, ANKMY2, AGO4, UFL1, GAB1, TBC1D4, RIC8B, ZFP3, GAS2, TNNI3K, TRMT9B, VPS8, SNX13, PLD1, STRN, LNPEP, RNF19A, HIPK3, PSD3, PPP1R12B,
RAPGEF2, PPARGC1A, ZFYVE16, CACNB2, OXR1, OPA1, PHF10, CLK4, RAB9B, SMYD1, HOMER1, SGCB, DPY19L2, PIK3R1, ERMP1, DPY19L2P1, PLCL2, CPEB3, PTPN21, RP11-849F2.7, PLCB4, PAIP2B, GABRA4, LPP, RAVER2,
ZNF181, MYOM1, STRIP2, POPDC3, KCNA4, NNT, ADAM23, ATP8A1, DPY19L1P1, ALS2, KATNAL1, RNPC3, LDLRAD4, MARCHF6, COG5, ARHGEF9, RNF150, FASTKD1, VPS36, ZYG11B, PPP1R3B, TUBE1, SEPSECS, PKDREJ, TMEM245,
JAK2, AKAP6, CCDC121, LZIC, MTSS1, USP46, SYDE2, MTUS2, LCLAT1, TCAIM, AMY2B, AMD1P3, APPL1, EXOC6B, ETV1, ARL14EP, USP28, PCCA, STOX2, PRKAA2, ZNF542P, RHOQ, ARHGAP5, QRSL1, ELF2,
ZNF780B, PKN2, DZIP3, DMD, CSRNP3, KIAA1143, COL21A1, PPP1R3C, FCHO2, VWA8, DGKH, TOP2B, FRMD5, EFCAB7, CNOT11, RCOR3, MGAT5, ZFX, TRPC1, SLC25A36, NR2C2, MRPS30, RRAGD, EDNRA, CRYBG3,
FAM217B, CCSER2, PCM1, TAF9B, ZNF33A, HDAC9, TSPAN12, NHLRC3, UNC45B, SFMBT1, FEM1B, TRMT13, CASD1, L3MBTL4, TARS3, ATAD1, PPP1R9A, RP11-415I12.2, HECW2, MTMR9, PURB, DOP1A, EEIG2, ZNF615, KIF13A,
GCFC2, GABRB1, WDSUB1, FBXL17, PIK3CA, ATF7IP, ZNF436, ABCD3, ABI2, PDIK1L, TOMM70, ZNF12, FBXO3, AP5M1, BIVM, RICTOR, LNPK, AC013461.1, KBTBD2, ZNF248, NAPEPLD, MATCAP2, MTUS1, PARM1, LRRFIP1,
PALM2AKAP2, NHLRC2, ZNF776, ZC3H12C, SOS2, SLC25A27, TDRD3, FOXJ3, ZNF684, MAN1A2P1, SNRNP48, MTR, MYLK3, CAPN7, STK33, ARL15, FGF9, AFG1L, TIGD7, HSDL1, MTARC2, SLC25A46, SENP7, HSF2, KIF21A,
ZBTB26, MLH3, ZDHHC17, XPO4, SYCP2, RP11-835E18.4, NADK2, FASTKD2, DIXDC1, APOOL, ZNF41, SPG11, ARMC2, FPGT, RASAL2, TRPM7, GOLIM4, DENND5A, RCBTB1, NCOA2, BRD10, BMPR2, ARMC8, PTPN20, UBA3,
RBL2, SATB1, MAP4K3, OGA, FAM135A, MFN1, ZBTB44, SP4, PPP2R5A, RP11-213G2.3, BCL11A, ARL5A, DNAAF9, PROX1, FNIP1, SWT1, KLHL13, NIPSNAP2, PHLDB2, LYRM7, SLC9C1, KTN1, TMEM67, ZNF559
